microRNA set: positive regulation of translational initiation (GO:0045948)
Species: Homo sapiens
Database: miEAA, GO Annotations indirect mature

microRNAs (528):
hsa-let-7a-5p hsa-let-7b-5p hsa-let-7c-3p hsa-let-7c-5p hsa-let-7f-5p hsa-let-7g-3p hsa-miR-1-3p hsa-miR-100-5p hsa-miR-101-3p hsa-miR-103a-3p hsa-miR-105-3p hsa-miR-106a-3p hsa-miR-106a-5p hsa-miR-106b-5p hsa-miR-107 hsa-miR-1185-5p hsa-miR-1203 hsa-miR-1207-5p hsa-miR-1224-5p hsa-miR-1226-5p hsa-miR-1227-3p hsa-miR-124-3p hsa-miR-124-5p hsa-miR-1244 hsa-miR-1247-5p
hsa-miR-1251-5p hsa-miR-1253 hsa-miR-1257 hsa-miR-125a-5p hsa-miR-1271-3p hsa-miR-1277-5p hsa-miR-128-3p hsa-miR-1285-3p hsa-miR-129-1-3p hsa-miR-129-2-3p hsa-miR-129-5p hsa-miR-1296-5p hsa-miR-1297 hsa-miR-1298-3p hsa-miR-1301-3p hsa-miR-1304-5p hsa-miR-130a-3p hsa-miR-130b-3p hsa-miR-130b-5p hsa-miR-1324 hsa-miR-1343-3p hsa-miR-1343-5p hsa-miR-136-3p hsa-miR-137-3p hsa-miR-138-2-3p
hsa-miR-139-5p hsa-miR-140-5p hsa-miR-142-5p hsa-miR-144-3p hsa-miR-145-5p hsa-miR-1468-3p hsa-miR-146a-3p hsa-miR-146a-5p hsa-miR-148b-3p hsa-miR-149-5p hsa-miR-151a-3p hsa-miR-155-5p hsa-miR-15a-5p hsa-miR-15b-5p hsa-miR-16-5p hsa-miR-17-5p hsa-miR-181a-5p hsa-miR-181b-5p hsa-miR-181c-5p hsa-miR-181d-5p hsa-miR-183-5p hsa-miR-185-5p hsa-miR-186-3p hsa-miR-186-5p hsa-miR-18a-3p
hsa-miR-190a-3p hsa-miR-1910-3p hsa-miR-1914-3p hsa-miR-192-5p hsa-miR-193a-3p hsa-miR-193a-5p hsa-miR-194-5p hsa-miR-195-5p hsa-miR-196b-5p hsa-miR-199a-3p hsa-miR-199a-5p hsa-miR-199b-5p hsa-miR-19a-3p hsa-miR-19b-3p hsa-miR-200a-5p hsa-miR-200b-5p hsa-miR-200c-3p hsa-miR-202-5p hsa-miR-203a-3p hsa-miR-204-3p hsa-miR-208a-3p hsa-miR-208b-3p hsa-miR-20a-5p hsa-miR-20b-5p hsa-miR-21-5p
hsa-miR-210-5p hsa-miR-214-3p hsa-miR-215-5p hsa-miR-216b-3p hsa-miR-218-5p hsa-miR-224-5p hsa-miR-2276-5p hsa-miR-24-1-5p hsa-miR-24-2-5p hsa-miR-2467-3p hsa-miR-25-3p hsa-miR-26a-5p hsa-miR-26b-5p hsa-miR-27b-3p hsa-miR-28-3p hsa-miR-2909 hsa-miR-296-3p hsa-miR-298 hsa-miR-301a-3p hsa-miR-301a-5p hsa-miR-301b-3p hsa-miR-301b-5p hsa-miR-302a-3p hsa-miR-302b-3p hsa-miR-302c-3p
hsa-miR-302d-3p hsa-miR-302e hsa-miR-3065-5p hsa-miR-3074-5p hsa-miR-30a-5p hsa-miR-30b-5p hsa-miR-30c-5p hsa-miR-30d-5p hsa-miR-30e-5p hsa-miR-3115 hsa-miR-3121-5p hsa-miR-3124-3p hsa-miR-3133 hsa-miR-3144-5p hsa-miR-3148 hsa-miR-3149 hsa-miR-3152-3p hsa-miR-3157-3p hsa-miR-3158-5p hsa-miR-3159 hsa-miR-3161 hsa-miR-3162-5p hsa-miR-3163 hsa-miR-3164 hsa-miR-3166
hsa-miR-3183 hsa-miR-3184-5p hsa-miR-3187-5p hsa-miR-3188 hsa-miR-3191-3p hsa-miR-3191-5p hsa-miR-32-3p hsa-miR-32-5p hsa-miR-320a-3p hsa-miR-320b hsa-miR-320c hsa-miR-320d hsa-miR-323a-5p hsa-miR-324-5p hsa-miR-331-3p hsa-miR-335-5p hsa-miR-337-3p hsa-miR-340-5p hsa-miR-342-3p hsa-miR-345-3p hsa-miR-345-5p hsa-miR-34a-5p hsa-miR-3529-3p hsa-miR-3605-5p hsa-miR-3606-5p
hsa-miR-3609 hsa-miR-361-3p hsa-miR-361-5p hsa-miR-3611 hsa-miR-3616-5p hsa-miR-3617-5p hsa-miR-362-5p hsa-miR-3620-3p hsa-miR-363-3p hsa-miR-3658 hsa-miR-365a-3p hsa-miR-365b-3p hsa-miR-3666 hsa-miR-367-3p hsa-miR-3678-3p hsa-miR-3679-5p hsa-miR-369-3p hsa-miR-3692-3p hsa-miR-3713 hsa-miR-3714 hsa-miR-372-3p hsa-miR-372-5p hsa-miR-373-3p hsa-miR-374a-5p hsa-miR-374b-5p
hsa-miR-374c-5p hsa-miR-376c-3p hsa-miR-377-3p hsa-miR-378g hsa-miR-382-3p hsa-miR-3915 hsa-miR-3921 hsa-miR-3924 hsa-miR-3942-3p hsa-miR-410-3p hsa-miR-421 hsa-miR-423-5p hsa-miR-424-5p hsa-miR-4255 hsa-miR-4262 hsa-miR-4272 hsa-miR-4275 hsa-miR-4278 hsa-miR-4282 hsa-miR-4295 hsa-miR-4304 hsa-miR-4305 hsa-miR-4311 hsa-miR-4325 hsa-miR-4326
hsa-miR-433-5p hsa-miR-4422 hsa-miR-4427 hsa-miR-4429 hsa-miR-4436b-3p hsa-miR-4438 hsa-miR-4440 hsa-miR-4446-3p hsa-miR-4446-5p hsa-miR-4463 hsa-miR-4465 hsa-miR-4469 hsa-miR-4486 hsa-miR-4490 hsa-miR-4495 hsa-miR-4496 hsa-miR-4499 hsa-miR-4512 hsa-miR-451b hsa-miR-4524a-5p hsa-miR-4524b-5p hsa-miR-4528 hsa-miR-454-3p hsa-miR-455-5p hsa-miR-4632-5p
hsa-miR-4635 hsa-miR-4640-5p hsa-miR-4651 hsa-miR-4652-5p hsa-miR-4653-5p hsa-miR-4659a-3p hsa-miR-4659b-3p hsa-miR-4661-5p hsa-miR-4668-3p hsa-miR-4678 hsa-miR-4680-3p hsa-miR-4684-5p hsa-miR-4687-5p hsa-miR-4689 hsa-miR-4696 hsa-miR-4699-5p hsa-miR-4700-3p hsa-miR-4709-3p hsa-miR-4709-5p hsa-miR-4711-5p hsa-miR-4716-3p hsa-miR-4722-5p hsa-miR-4723-3p hsa-miR-4723-5p hsa-miR-4725-5p
hsa-miR-4726-3p hsa-miR-4726-5p hsa-miR-4731-5p hsa-miR-4733-5p hsa-miR-4735-5p hsa-miR-4742-3p hsa-miR-4763-3p hsa-miR-4764-5p hsa-miR-4765 hsa-miR-4768-5p hsa-miR-4775 hsa-miR-4788 hsa-miR-4795-5p hsa-miR-4796-3p hsa-miR-4797-5p hsa-miR-484 hsa-miR-488-5p hsa-miR-491-5p hsa-miR-494-3p hsa-miR-495-3p hsa-miR-496 hsa-miR-497-5p hsa-miR-4999-3p hsa-miR-499a-5p hsa-miR-500a-5p
hsa-miR-500b-5p hsa-miR-5010-3p hsa-miR-5011-5p hsa-miR-503-5p hsa-miR-5047 hsa-miR-505-3p hsa-miR-505-5p hsa-miR-5089-5p hsa-miR-512-3p hsa-miR-513a-5p hsa-miR-513c-5p hsa-miR-514b-5p hsa-miR-517-5p hsa-miR-5187-3p hsa-miR-5189-5p hsa-miR-5194 hsa-miR-519a-3p hsa-miR-519b-3p hsa-miR-519c-3p hsa-miR-519d-3p hsa-miR-520a-3p hsa-miR-520b-3p hsa-miR-520c-3p hsa-miR-520d-3p hsa-miR-520e-3p
hsa-miR-520f-5p hsa-miR-520g-3p hsa-miR-520h hsa-miR-526b-3p hsa-miR-539-5p hsa-miR-543 hsa-miR-545-3p hsa-miR-548a-3p hsa-miR-548a-5p hsa-miR-548ab hsa-miR-548ad-5p hsa-miR-548ae-5p hsa-miR-548ah-5p hsa-miR-548ak hsa-miR-548am-5p hsa-miR-548an hsa-miR-548ap-5p hsa-miR-548aq-5p hsa-miR-548ar-3p hsa-miR-548ar-5p hsa-miR-548as-5p hsa-miR-548at-5p hsa-miR-548au-5p hsa-miR-548av-5p hsa-miR-548ay-5p
hsa-miR-548az-3p hsa-miR-548b-5p hsa-miR-548bb-5p hsa-miR-548c-3p hsa-miR-548c-5p hsa-miR-548d-5p hsa-miR-548e-3p hsa-miR-548e-5p hsa-miR-548f-3p hsa-miR-548h-5p hsa-miR-548i hsa-miR-548j-5p hsa-miR-548k hsa-miR-548l hsa-miR-548n hsa-miR-548o-5p hsa-miR-548p hsa-miR-548w hsa-miR-548y hsa-miR-550a-3-5p hsa-miR-550a-5p hsa-miR-550b-2-5p hsa-miR-551b-5p hsa-miR-5571-3p hsa-miR-5571-5p
hsa-miR-5582-3p hsa-miR-5584-5p hsa-miR-5585-5p hsa-miR-5586-3p hsa-miR-5589-5p hsa-miR-559 hsa-miR-5590-3p hsa-miR-5591-3p hsa-miR-5680 hsa-miR-5688 hsa-miR-5689 hsa-miR-5692b hsa-miR-5692c hsa-miR-5697 hsa-miR-5698 hsa-miR-573 hsa-miR-576-3p hsa-miR-578 hsa-miR-580-3p hsa-miR-590-3p hsa-miR-595 hsa-miR-596 hsa-miR-599 hsa-miR-606 hsa-miR-608
hsa-miR-6081 hsa-miR-612 hsa-miR-6132 hsa-miR-615-3p hsa-miR-6165 hsa-miR-617 hsa-miR-619-5p hsa-miR-624-3p hsa-miR-629-3p hsa-miR-641 hsa-miR-642a-5p hsa-miR-646 hsa-miR-6504-3p hsa-miR-6505-3p hsa-miR-6506-5p hsa-miR-6508-3p hsa-miR-6508-5p hsa-miR-651-5p hsa-miR-6511a-5p hsa-miR-6511b-5p hsa-miR-6512-3p hsa-miR-6513-3p hsa-miR-653-3p hsa-miR-655-3p hsa-miR-655-5p
hsa-miR-660-5p hsa-miR-671-5p hsa-miR-6716-5p hsa-miR-6720-5p hsa-miR-6721-5p hsa-miR-6726-3p hsa-miR-6733-3p hsa-miR-6734-5p hsa-miR-6735-5p hsa-miR-6738-5p hsa-miR-6740-3p hsa-miR-6749-3p hsa-miR-6750-5p hsa-miR-6753-5p hsa-miR-6756-5p hsa-miR-6757-3p hsa-miR-6766-5p hsa-miR-6769b-3p hsa-miR-6770-5p hsa-miR-6776-3p hsa-miR-6779-3p hsa-miR-6780a-3p hsa-miR-6782-5p hsa-miR-6783-3p hsa-miR-6789-5p
hsa-miR-6794-5p hsa-miR-6802-3p hsa-miR-6807-5p hsa-miR-6809-3p hsa-miR-6810-5p hsa-miR-6817-3p hsa-miR-6819-3p hsa-miR-6820-3p hsa-miR-6822-5p hsa-miR-6823-5p hsa-miR-6824-5p hsa-miR-6828-3p hsa-miR-6829-5p hsa-miR-6830-3p hsa-miR-6833-3p hsa-miR-6834-5p hsa-miR-6835-3p hsa-miR-6836-5p hsa-miR-6838-5p hsa-miR-6849-3p hsa-miR-6853-5p hsa-miR-6854-5p hsa-miR-6858-5p hsa-miR-6860 hsa-miR-6865-3p
hsa-miR-6870-5p hsa-miR-6873-3p hsa-miR-6875-3p hsa-miR-6877-3p hsa-miR-6879-3p hsa-miR-6879-5p hsa-miR-6881-3p hsa-miR-6886-3p hsa-miR-6892-3p hsa-miR-6895-3p hsa-miR-7110-3p hsa-miR-7111-3p hsa-miR-7111-5p hsa-miR-7112-5p hsa-miR-7151-3p hsa-miR-7151-5p hsa-miR-7152-5p hsa-miR-7156-3p hsa-miR-7159-5p hsa-miR-744-5p hsa-miR-759 hsa-miR-760 hsa-miR-767-3p hsa-miR-7703 hsa-miR-7843-5p
hsa-miR-7844-5p hsa-miR-7853-5p hsa-miR-7976 hsa-miR-8054 hsa-miR-8062 hsa-miR-8066 hsa-miR-8067 hsa-miR-8485 hsa-miR-874-3p hsa-miR-874-5p hsa-miR-877-3p hsa-miR-877-5p hsa-miR-888-5p hsa-miR-9-5p hsa-miR-921 hsa-miR-92a-2-5p hsa-miR-92a-3p hsa-miR-92b-3p hsa-miR-92b-5p hsa-miR-93-5p hsa-miR-938 hsa-miR-939-5p hsa-miR-944 hsa-miR-95-5p hsa-miR-9500
hsa-miR-98-5p hsa-miR-99a-5p hsa-miR-99b-5p
